Disease: Kenny-Caffey syndrome type 1
Species: Homo sapiens
Database: Rat Genome Database disease ontology annotations
Description: A Kenny-Caffey syndrome that has material basis in homozygous or compound heterozygous mutation in the TBCE gene, encoding tubulin-specific chaperone E, on chromosome 1q42.
Identifier: DOID:0080722
Synonyms: KCS1; Kenny-Caffey syndrome, autosomal recessive; Kenny-Caffey syndrome, autosomal recessive form; Kenny-Caffey syndrome, type I
Parent terms: is a autosomal recessive disease; is a Kenny-Caffey syndrome
Evidence codes: EXP inferred from experiment; IAGP association of genotype and phenotype

Genes annotated directly (1):
- TBCE (tubulin folding cofactor E): EXP from CTD; IAGP from OMIM; IAGP from ClinVar PMID:12389028; 2 more
